pattern specification process (GO:0007389)
Homo sapiens, miEAA, GO Annotations indirect mature

microRNAs (260):
hsa-miR-1-3p, hsa-miR-1-5p, hsa-miR-106a-5p, hsa-miR-106b-5p, hsa-miR-1180-3p, hsa-miR-1238-3p, hsa-miR-125a-5p, hsa-miR-125b-5p, hsa-miR-1271-5p, hsa-miR-129-5p, hsa-miR-1292-3p, hsa-miR-1293, hsa-miR-130b-5p, hsa-miR-135a-5p, hsa-miR-135b-5p, hsa-miR-141-3p, hsa-miR-142-3p, hsa-miR-145-5p, hsa-miR-146a-3p, hsa-miR-1471, hsa-miR-147a, hsa-miR-148a-3p, hsa-miR-148a-5p, hsa-miR-148b-5p, hsa-miR-149-5p,
hsa-miR-1537-5p, hsa-miR-155-5p, hsa-miR-182-5p, hsa-miR-185-5p, hsa-miR-186-5p, hsa-miR-18a-5p, hsa-miR-1913, hsa-miR-192-3p, hsa-miR-192-5p, hsa-miR-193b-3p, hsa-miR-200a-3p, hsa-miR-203a-3p, hsa-miR-204-3p, hsa-miR-204-5p, hsa-miR-20a-3p, hsa-miR-21-5p, hsa-miR-210-3p, hsa-miR-2117, hsa-miR-214-5p, hsa-miR-215-5p, hsa-miR-216b-5p, hsa-miR-218-5p, hsa-miR-223-5p, hsa-miR-24-3p, hsa-miR-26b-5p,
hsa-miR-27a-3p, hsa-miR-297, hsa-miR-300, hsa-miR-301a-5p, hsa-miR-301b-5p, hsa-miR-302c-5p, hsa-miR-3064-5p, hsa-miR-30a-5p, hsa-miR-30b-5p, hsa-miR-30c-5p, hsa-miR-30d-5p, hsa-miR-30e-5p, hsa-miR-31-5p, hsa-miR-3125, hsa-miR-3127-3p, hsa-miR-3156-3p, hsa-miR-3170, hsa-miR-3183, hsa-miR-3192-5p, hsa-miR-3194-5p, hsa-miR-323a-5p, hsa-miR-324-3p, hsa-miR-324-5p, hsa-miR-326, hsa-miR-331-3p,
hsa-miR-335-5p, hsa-miR-338-3p, hsa-miR-33a-5p, hsa-miR-33b-5p, hsa-miR-342-5p, hsa-miR-345-3p, hsa-miR-3529-3p, hsa-miR-3606-3p, hsa-miR-361-3p, hsa-miR-3613-3p, hsa-miR-362-5p, hsa-miR-3646, hsa-miR-3648, hsa-miR-3649, hsa-miR-3650, hsa-miR-3667-3p, hsa-miR-3675-3p, hsa-miR-3690, hsa-miR-371a-5p, hsa-miR-371b-5p, hsa-miR-372-5p, hsa-miR-373-5p, hsa-miR-374c-5p, hsa-miR-381-3p, hsa-miR-383-3p,
hsa-miR-3916, hsa-miR-3921, hsa-miR-3925-3p, hsa-miR-3940-5p, hsa-miR-4260, hsa-miR-4273, hsa-miR-4279, hsa-miR-4284, hsa-miR-4290, hsa-miR-4301, hsa-miR-4313, hsa-miR-4314, hsa-miR-4319, hsa-miR-4326, hsa-miR-4428, hsa-miR-4446-5p, hsa-miR-4455, hsa-miR-4464, hsa-miR-4482-3p, hsa-miR-4483, hsa-miR-4507, hsa-miR-450a-2-3p, hsa-miR-4530, hsa-miR-454-5p, hsa-miR-4632-3p,
hsa-miR-4642, hsa-miR-4643, hsa-miR-4646-5p, hsa-miR-4651, hsa-miR-4653-5p, hsa-miR-466, hsa-miR-4664-5p, hsa-miR-4668-3p, hsa-miR-4677-3p, hsa-miR-4677-5p, hsa-miR-4679, hsa-miR-4691-5p, hsa-miR-4695-3p, hsa-miR-4722-5p, hsa-miR-4723-3p, hsa-miR-4732-3p, hsa-miR-4748, hsa-miR-4755-5p, hsa-miR-4758-3p, hsa-miR-4766-5p, hsa-miR-4769-3p, hsa-miR-4775, hsa-miR-4781-3p, hsa-miR-4789-3p, hsa-miR-4794,
hsa-miR-484, hsa-miR-490-3p, hsa-miR-498-5p, hsa-miR-5006-3p, hsa-miR-500b-5p, hsa-miR-501-5p, hsa-miR-505-5p, hsa-miR-5093, hsa-miR-511-5p, hsa-miR-513a-3p, hsa-miR-513c-3p, hsa-miR-514a-3p, hsa-miR-514b-3p, hsa-miR-5195-3p, hsa-miR-5196-3p, hsa-miR-526b-5p, hsa-miR-541-3p, hsa-miR-545-5p, hsa-miR-548aj-5p, hsa-miR-548az-5p, hsa-miR-548c-3p, hsa-miR-548f-5p, hsa-miR-548g-5p, hsa-miR-548t-5p, hsa-miR-548x-5p,
hsa-miR-552-5p, hsa-miR-5572, hsa-miR-567, hsa-miR-570-3p, hsa-miR-574-5p, hsa-miR-579-3p, hsa-miR-580-5p, hsa-miR-584-3p, hsa-miR-590-3p, hsa-miR-595, hsa-miR-605-5p, hsa-miR-608, hsa-miR-616-5p, hsa-miR-619-3p, hsa-miR-619-5p, hsa-miR-623, hsa-miR-627-3p, hsa-miR-629-5p, hsa-miR-646, hsa-miR-6504-5p, hsa-miR-6506-5p, hsa-miR-651-3p, hsa-miR-6514-3p, hsa-miR-654-5p, hsa-miR-655-3p,
hsa-miR-663a, hsa-miR-664a-5p, hsa-miR-664b-3p, hsa-miR-670-3p, hsa-miR-670-5p, hsa-miR-6715a-3p, hsa-miR-6715b-3p, hsa-miR-6728-3p, hsa-miR-6734-3p, hsa-miR-6737-5p, hsa-miR-6739-3p, hsa-miR-6740-3p, hsa-miR-6740-5p, hsa-miR-6747-5p, hsa-miR-6749-3p, hsa-miR-6756-3p, hsa-miR-6769a-5p, hsa-miR-6769b-3p, hsa-miR-6769b-5p, hsa-miR-6780a-3p, hsa-miR-6785-3p, hsa-miR-6792-3p, hsa-miR-6793-3p, hsa-miR-6811-3p, hsa-miR-6812-5p,
hsa-miR-6817-3p, hsa-miR-6817-5p, hsa-miR-6818-5p, hsa-miR-6819-5p, hsa-miR-6823-5p, hsa-miR-6832-3p, hsa-miR-6839-3p, hsa-miR-6843-3p, hsa-miR-6847-3p, hsa-miR-6848-3p, hsa-miR-6849-3p, hsa-miR-6855-5p, hsa-miR-6858-3p, hsa-miR-6859-5p, hsa-miR-6867-5p, hsa-miR-6873-3p, hsa-miR-6874-3p, hsa-miR-6881-3p, hsa-miR-6882-3p, hsa-miR-6887-3p, hsa-miR-7108-3p, hsa-miR-7110-3p, hsa-miR-7111-3p, hsa-miR-7156-5p, hsa-miR-7159-3p,
hsa-miR-744-5p, hsa-miR-766-3p, hsa-miR-7977, hsa-miR-877-3p, hsa-miR-922, hsa-miR-92a-2-5p, hsa-miR-937-5p, hsa-miR-942-3p, hsa-miR-95-5p, hsa-miR-96-5p
